# amine metabolic process

Organism: Schizosaccharomyces pombe
Source: Gene Ontology annotations
Aspect: biological process
Evidence codes: IBA biological aspect of ancestor; IEA electronic annotation

The chemical reactions and pathways involving any organic compound that is weakly basic in character and contains an amino or a substituted amino group. Amines are called primary, secondary, or tertiary according to whether one, two, or three carbon atoms are attached to the nitrogen atom.

Genes annotated directly (3):
- cao1 (Cu(2+) amine oxidase Cao1): involved in, IEA; IBA
- cao2 (Cu(2+) amine oxidase-like protein Cao2): involved in, IEA; IBA
- SPOM_SPBC8E4.03 (agmatinase 2): involved in, IBA

Further genes annotated to more specific terms (13):
atd2, dys1, spe1, spe2, SPOM_SPAC1002.07C, SPOM_SPAC11D3.09, SPOM_SPAC922.03, SPOM_SPAPB24D3.03, srm1, trp1, trp2, trp3, trp4

Identifier: GO:0009308
Synonyms: amine metabolism; cellular amine metabolic process
Parent terms: is a metabolic process
Child terms with annotated genes: biogenic amine metabolic process (12); amine biosynthetic process (9); amine catabolic process (4)
